Organism: Saccharomyces cerevisiae S288C
Source: Saccharomyces Genome Database phenotype annotations

Genes whose perturbation gives this phenotype (1):
- PBS2 (mitogen-activated protein kinase kinase PBS2): null, classical genetics, hyperpolarized growth in increasing concentrations of glucose PMID:19439450

Phenotype: cell shape: abnormal (glucose)
Parent terms: is a cell shape: abnormal
